Organism: Gallus gallus
Source: Gene Ontology annotations
Aspect: biological process
Evidence codes: IBA biological aspect of ancestor; IEA electronic annotation; ISS sequence or structural similarity

Genes annotated directly (5):
- EXO1 (exonuclease 1): involved in, IBA; IEA
- FEN1 (flap structure-specific endonuclease 1): involved in, IBA
- SUPV3L1 (Suv3 like RNA helicase): involved in, IEA; ISS
- TOP3A (topoisomerase (DNA) III alpha): involved in, IBA
- TOP3B (topoisomerase (DNA) III beta): involved in, IBA

Genes annotated directly: involved in, IEA (75):
A0A3Q2U0F1 A0A3Q2UIC2 A0A3Q2UPW6 A0A3Q3A7P9 A0A8V0X0A7 A0A8V0X712 A0A8V0X900 A0A8V0X9I4 A0A8V0XDV3 A0A8V0XFW7 A0A8V0XIR6 A0A8V0XM72 A0A8V0XRP6 A0A8V0XSC3 A0A8V0XSX5 A0A8V0XT67 A0A8V0XUB8 A0A8V0XUQ8 A0A8V0XVL7 A0A8V0XW86 A0A8V0XZV9 A0A8V0Y419 A0A8V0Y547 A0A8V0Y8C3 A0A8V0YA94
A0A8V0YAC2 A0A8V0YBS6 A0A8V0YC97 A0A8V0YDQ5 A0A8V0YET1 A0A8V0YEU7 A0A8V0YEY6 A0A8V0YGL4 A0A8V0YHQ2 A0A8V0YIQ4 A0A8V0YJC3 A0A8V0YL38 A0A8V0YLT9 A0A8V0YLW0 A0A8V0YNX5 A0A8V0ZUX4 A0A8V1AAV0 A0A8V1AI46 BLM BRCA2 CCDC36 EXD2 LIG1 LIG3 LIG4
LOC101748706 LOC107052718 LOC112530482 LOC121107320 LOC121109412 LOC424727 LOC770705 MEI4 NSMCE4A PIF1 RAD50 RAD51 RAD52 RAG2 RDM1 RECQL RECQL5 RPA1 RPA2 RPA3 RTEL1 THAP6 WRN XRCC4 XRCC5

Further genes annotated to more specific terms (111):
A0A8V0X4Y2, A0A8V0XL70, A0A8V0XNL9, A0A8V1A9M9, A0A8V1AF36, AP5Z1, ASTE1, ATM, BRCA1, BRD9, BRIP1, C1orf146, CDK1, CENPS, CENPX, CHD4, CNTD1, DMC1, EME1, EME2, ERCC4, FAN1, FANCB, FANCD2, FANCM,
FBXO18, FIGNL1, FIRRM, GEN1, HDAC10, HELQ, HSF2BP, HSPD1, HTATSF1, HUS1, INO80, INTS3, KIAA1841, MAD2L2, MCM2, MCM3, MCM4, MCM6, MCM8, MCM9, MMS22L, MND1, MRE11, MSH2, MSH3,
NABP1, NABP2, NAIF1, NBN, NFKBIZ, NHEJ1, NIPBL, NIPBLZ, NSMCE1, NSMCE2, NUCKS1, PALB2, PGBD5, POLL, POLN, PRKDC, PSMC3IP, PSMD14, RAD21, RAD21L1, RAD51AP1, RAD51B, RAD51C, RAD51D, RAD54B,
RAD54L, RAG1, RBBP8, REV1, REV3L, RFWD3, RMI1, RMI2, RNF138, RNF169, RNF212, RNF8, SAMHD1, SFR1, SGF29, SHOC1, SLX4, SMC4, SMC5, SMC6, SNRNP200, SPO11, SYCE3, SYCP1, TEX11,
TOP2A, TOP2B, TOPBP1, TRIP13, WDR48, XRCC2, XRCC3, YY2, ZFYVE26, ZMYND8, ZSWIM7

GO term: DNA recombination
Any process in which a new genotype is formed by reassortment of genes resulting in gene combinations different from those that were present in the parents. In eukaryotes genetic recombination can occur by chromosome assortment, intrachromosomal recombination, or nonreciprocal interchromosomal recombination. Interchromosomal recombination occurs by crossing over. In bacteria it may occur by genetic transformation, conjugation, transduction, or F-duction.
Identifier: GO:0006310
Parent terms: is a DNA metabolic process
Child terms with annotated genes: recombinational repair (86); DNA strand displacement (1); mitotic recombination (14); DNA transposition (50); somatic cell DNA recombination (16); homologous recombination (41); DNA strand invasion (5); resolution of DNA recombination intermediates (7)
